# KLF1-20508144-FETAL-LIVER-ERYTHROID-MOUSE

Organism: Mus musculus (genes given as human orthologs)
Source: Harmonizome dataset ChEA Transcription Factor Binding Site Profiles
Set type: transcription factor binding site profile
Association: gene-transcription factor binding site profile associations from low-throughput or high-throughput transcription factor functional studies
Measurement: association by data aggregation

Genes (1033):
CHD7, ITSN1, PMS2, IQGAP1, RHOD, FHDC1, AKAP10, MYRFL, VAMP5, CBX7, ZFAND6, MALT1, ZNF217, ALDH3B2, NR2C1, FAM180A, TLE4, ZCCHC7, TAF5L, SALL3, TMEM94, CARM1, MTSS1, INSIG1, MYH7B,
SLA2, GLIPR2, HNRNPF, TRIM36, MED13L, KLHL4, SP2, RGS14, GPIHBP1, HNF4G, CMC1, WNT7B, P2RX3, LYPD4, TBXAS1, SLC2A1, RSAD2, KCNE4, PTCH1, ZNF616, PC, PIK3CG, IGFALS, STOM, EPN1,
TNRC6B, LRP1B, FGF17, GAN, PPFIA1, COL4A3, BSN, FA2H, APOLD1, FAM124B, CNTNAP5, TRPM6, KLHL25, EOMES, CRIP1, CYB5A, SCOC, TPO, VPS13D, SAPCD1, METTL2A, GNPNAT1, KHDRBS3, B4GALNT4, SGPL1,
STPG3, PSAP, AKIRIN2, SLC52A3, CTDNEP1, MIR582, ZNF236, HAS2, POU2F3, TDRD3, CCDC27, CNKSR3, DENND2C, NUDT16, HSPA12B, PDE6A, HEBP1, PEX5L, ABCG2, COL5A3, LIN52, BMP2K, LGALS3, RBFOX1, ADAM10,
HSBP1L1, PGK2, PPP1R12B, ITGA11, ACADSB, RUNDC3A, PCDHA1, MIMS2, RCAN3, LITAF, SEMA6D, NEURL4, MED23, NDN, LRRC4, DENND4A, CDC42EP2, GGPS1, RGCC, POLE3, CDH4, HRH2, SLC16A9, CYB5D1, MAN1A2,
MXD1, GOLGA7B, WDR26, FAM181B, FEZ2, E2F6, PLXNA2, SPPL2B, MIER3, BPGM, GRAP, EMILIN2, PITPNC1, RABEPK, SLITRK5, CDR2, ZNF384, KMT2E, TMEM114, HNRNPA1L2, VAC14, IKZF4, RIMS2, XIAP, PLXDC1,
NDRG1, ASCC1, C8orf33, ITLN1, SNHG1, CDH20, TRDN, NTRK2, SORCS1, CNIH4, IPCEF1, POU4F1, FLT1, PABPC5, ATG9A, BACH1, GLTP, PDHA2, LRRC8C, PLEK2, MAP3K7, SEPSECS, GAB2, SHLD1, CCDC71L,
GYPA, GID8, ANO2, SCP2D1, PRKAB1, ZNF526, SCD, CD3G, TBC1D1, THAP12, CD244, ZIC3, TMEM267, SRSF10, MST1, PKP1, PHC3, IZUMO4, UBP1, WDTC1, MXI1, SH3TC2, ARF6, MED20, OPRD1,
PTPRD, CAT, CCL22, WBP2, RHBDF2, NFE2, ARMC2, GMPR, SYF2, TMX1, RAB30, PRPH, KCNIP2, ADCYAP1, CCN1, ACKR3, SIDT1, MTVR2, HS3ST3B1, SH3BP5L, NEDD4L, AGPAT4, LHX2, NOL4L, GYPC,
PACC1, OSTC, F3, EFCAB3, YWHAH, GRSF1, PCK2, MIR592, HS6ST1, ROPN1, WASF3, CDYL, ELMO1, LIPC, GTF2E1, PRAMEF8, SLC35B3, PNPLA6, HAPSTR1, ATXN7L3B, GPATCH2L, ZNF644, WIPI1, CDH19, C1QL2,
MIR21, TOM1L1, NOB1, ABCA3, MOAP1, FAR1, SYTL1, ZNF519, ATRNL1, SLC2A13, SLC25A38, CD36, GALNT7, TTF1, SAR1B, USP18, ADAMTS5, SPOCK1, NOCT, VPS11, PTRH1, HPD, TRPM1, TMEM123, RNF185,
TREML2, EIF4H, CECR2, ASIC4, TNFRSF21, TLCD5, CARTPT, IZUMO1, KLF13, TPRG1L, ANO6, FN3K, EDN1, SMOX, ZNF341, MIR23B, TUBA1C, AGFG2, CCNA2, NTRK3, CTSS, E2F2, SIVA1, AVEN, GABARAPL2,
ARID2, ACSL6, PLCXD2, TLNRD1, GLS2, ZC3H7B, ACBD6, GNE, SIX1, LOC100129361, NEIL2, PLPP1, ATP2B4, CPEB4, CHRAC1, PDE10A, TPX2, PROS1, ADD1, PDE1C, HERC1, PACSIN2, SUPT4H1, LPCAT3, HECTD3,
MC3R, CDH5, JARID2, NRIP3, TRAPPC11, ARHGEF28, USP21, CTTNBP2NL, COX15, ATP8A1, IRF2, KLF1, RHOBTB3, TACR2, LANCL2, ECHDC3, ATP5PO, TAOK3, RBM25, CELF4, KRT222, ATP11B, RNF139, EMP1, GUSB,
LMNA, PEDS1, SLC14A2, GRINA, MTA3, RAB3B, ARID3B, ACTB, CRYZ, PDLIM4, AMN1, IRGM, FRRS1, KIF13B, CALM2, HACE1, ARF5, BANF1, RAN, EP300, PTDSS2, ISOC1, ACO2, ARFGAP3, SULF1,
IER5, SAP30L, RUNX1, LIPG, IL6, ARTN, TLR4, MRPL19, GRB10, RGL1, XPR1, H4C6, PDIA6, ANK1, MRPL37, SPPL3, NSMAF, SUGCT, GSE1, SAYSD1, TATDN2, SESTD1, TMOD2, NCK2, NSD3,
PRKAB2, SNX22, IMMP2L, NARS2, DDR1, DENND10, CADM3, PTCHD4, FBXL22, GUCY2GP, CACNB4, TRIM23, PCDH17, STEAP1, RHPN2, IRF9, ARRB1, GPR149, AMY2B, MSI1, HMGB1, PRXL2B, MAP4K5, NKX2-6, PPP1R12A,
DEPDC1B, CLDN10, RUSF1, NLGN1, CERCAM, FXN, MAPK8IP3, SMURF2, IZUMO3, SLC1A4, USP25, AQP3, SV2C, B4GALNT3, SH3GLB1, RNF216, MAPK4, TLR1, FAM53B, PLAAT3, LRPAP1, DPF2, VASP, EEF2K, CEP97,
RNF144B, TSNAXIP1, GFI1B, AUTS2, WIPF1, USP7, SARNP, HAAO, OGDH, PRDX2, ALAS2, AHRR, VRK2, NPRL3, DTWD1, RMDN3, RBP2, SNHG14, THAP3, ADCY7, PTK2, STEAP3, SLC2A4, YTHDC1, MGAT4B,
PTX3, SYT6, MNT, ECH1, HBG2, CABP2, APOC2, BCAT1, EEF1AKMT2, FGF3, MAU2, CACNA1D, RNF31, C9orf50, KIAA0232, TSPAN14, AMDHD2, RASA1, FAM156A, TSKU, OCIAD2, CAMK1D, PIP4K2C, TM4SF1, SCNN1G,
CHSY1, ELAPOR1, WT1, BEND5, ACHE, ITPR2, NMBR, PI15, MIF, RPS27L, NAV2, PSMD12, PAXIP1, NRSN1, DHRS11, NUDT9, ZDHHC14, VIPR2, GEMIN8, SLC43A1, HINT1, CALR, PRICKLE1, MAP3K1, MYO9A,
FRAS1, ATP6V0A1, AFF1, STRBP, KLHDC2, RPIA, FAM184B, IGSF9B, HLA-DMA, MRPL52, ACTL7B, PAQR6, STK3, VOPP1, GNB1, RASSF8, PLK2, SMC2, KBTBD12, EPCIP, ASB17, ACER3, HEY2, CSNK1G3, SHISA2,
NT5C3A, NRAS, ALLC, ARL1, RNF17, P2RY1, USP22, C11orf91, THSD7A, DNAJB8, MELK, MEX3C, E2F4, CLTA, KLF3, VSX1, CALB1, PBX1, TBX18, ABLIM2, HTR4, NEU3, PABPC4, IFNAR2, B3GALT5,
DEDD2, RP1, FBXL17, SMTNL1, PEX11A, ST3GAL1, UFM1, MRPL14, AK2, ATF7IP, ATG2A, KCNT1, MAML3, SRXN1, PRDM1, DNAJC11, SETMAR, IMPACT, DCTN4, SUMO2, ZC3H4, UBAC1, MEAK7, EXT1, VCPIP1,
ARID1B, OR51B4, ATXN7L1, MIR142, MROH7, CYYR1, RRP15, SPATA13, SFTPB, VILL, AP5S1, TGM2, ACP5, ACVR2A, PPID, BTRC, YWHAB, IFT57, DCK, KIF24, SYNPO2L, MAD1L1, GCGR, PPP1R9B, FAM91A1,
NDE1, NAPA, POU3F1, EPB41L4A, PAK6, SMIM23, HILPDA, PRMT2IP, CFAP126, CISH, UBASH3B, SPATA21, DNAJB1, GCNT1, LSM4, ALDH1L1, ANKRD55, SUGT1, MFAP3, ZDHHC19, PCYT1A, OSBPL8, KEL, BLVRB, STRADB,
ODAD1, JPH1, SELENOK, SLC22A20P, SERINC1, TET3, PHOSPHO1, FAM117A, COMT, YY1, AGMAT, HSP90AB1, POPDC2, TRIM62, RNF19B, GPR6, SNX3, BPIFB3, CD24, PARP16, HINFP, ATP1A1, COX8C, PIP5K1B, SEC61G,
PHKB, GPX1, BLOC1S4, UBA3, FABP3, ARMC9, INTU, C7orf25, EPHA4, SUN1, CTSB, TMC8, MTFR1, KCTD16, BARD1, ABHD5, CTBP1, CNTN5, TRIM55, MEIS3, ATP23, ANKRD6, GPR146, MIR486-1, TRAK1,
CENPC, NHLRC4, TTLL10, HBZ, HLX, PYM1, NCKIPSD, COL23A1, COL5A2, JPT1, PIM1, TP53RK, WDR1, CCNG2, COQ10B, ABHD2, TEKT5, C1QTNF12, KPNA4, CSNK2A2, TMEM98, TMEM131, TTC21B, PDGFRA, MYO1C,
RPL26, PTGER4, PRXL2A, CD47, SMPDL3A, NOG, TNNC2, DSG1, STRA8, ENTPD4, OTOL1, PRPS1L1, RAPGEF6, LSG1, STN1, KCNN1, B3GNT7, ADRB2, CCR4, NOPCHAP1, FIG4, SRSF5, ADD2, LRRN3, SFXN3,
SP3, INTS10, CPLX1, MIR144, CCDC88C, MTREX, FAM220A, ASPH, MCL1, NR2F2, NLN, TMCC2, ITGB1, CHAC2, PXT1, CYP20A1, CDC42BPG, ACOT11, NCAM2, LPCAT1, ZBTB16, BAD, NRXN1, GSTP1, ASAP3,
DUOX2, ANKRD16, ZFHX4, MAX, TUT7, ERGIC1, MIR122, ACACB, SLC16A1, CCL17, C2orf81, TGM5, NCOA4, BOD1, PHKG2, MS4A3, ANKRD40, GRIN1, ZNHIT6, TMEM200A, SLC27A3, APOL6, MSS51, DMRTA2, ENO1,
COL4A6, AQP4, NAA25, MTMR6, SELENOW, CHURC1, CTSD, CFAP57, HIVEP3, TBC1D2B, PLPP7, CEP76, DNAJB4, SLC4A1, TSPAN5, SLC26A1, PLD3, WWP2, CYTH3, LMO2, IKZF1, RSBN1, SPDL1, UQCR10, GALNT13,
SHISA9, MGST3, MAP3K4, BSDC1, NAV3, SREK1, CASTOR1, B2M, ABHD8, NPFFR1, GNAT2, TOGARAM1, MGMT, CD99L2, PPIA, SHE, B4GALT5, REG3G, TRPM8, PDCD6IP, BYSL, STIM2, C5orf63, HAPLN1, MIR326,
ZNF274, PRELP, RIC8B, EIF2AK1, NTN3, ERAL1, IFI35, PIP4P1, BCAM, ADGRD1, ANKH, FCGR1A, TBX20, NRIP1, PPP1R3C, CLK3, NRXN3, EPB41L2, FANCC, CSRNP3, VRK1, ARHGAP23, FSTL4, VDAC1, TOX3,
SLC6A9, ASCC3, PSME3, MAPRE2, SVBP, MTHFD1L, GIPC2, HORMAD2, TMEFF2, DAPK2, HDAC11, CADPS, UBB, HJURP, JMY, MUC5AC, EFNA5, DNMT3A, CORIN, HDGF, POLR3K, PIK3C2B, ACOT7, RIMS1, PTGES,
EZR, RNF19A, LMLN, HEMGN, MT4, CDH12, ST8SIA1, LMF1, MYLIP, CCNG1, CNTNAP2, FAM78A, SLC9A8, SAMD9L, SAMD14, ADD3, BRPF3, PHOX2A, PHETA2, ACSF3, CD82, ABT1, TCF7L2, CXCL14, LPIN1,
RNH1, NEAT1, PGA5, SLC35B4, EBNA1BP2, MPST, TERC, FRMD6, CALR3, CAST, C2CD5, MARK3, TBATA, COMMD7, SMYD3, LARP1, CD164L2, RRAGD, GALNT5, ERVFRD-1, BIN3, UVRAG, CASP7, APOB, AMN,
ADGRF1, DOHH, SCAF4, STRAP, SFPQ, CITED2, ZNF408, SH3YL1, PTP4A3, UGCG, DOK1, OXLD1, ZNF471, CYP2E1, CENPM, B3GAT3, KRR1, DERL1, CACNA2D2, SYT1, ZDHHC6, JUND, KCNH7, TMEM154, PBX3,
HDHD5, TRIM10, MOK, FHL2, UCP2, KALRN, NAP1L3, FADS6, PEPD, YBX3, RNF11, HIVEP1, PTRH2, C19orf12, ANKRD54, OXR1, MIR9-2, PLXDC2, PNPLA7, TBC1D2, RUMY1, TMEM184A, GNA14, SLC45A1, FBXO33,
AZIN1, FGD5, UBE2E3, METTL15, ABCC4, PABIR1, ZNF563, TENM2, INPP5F, PHF12, CEACAM1, INSYN2A, FUBP1, KLHL33, USP24, TUBB2A, RITA1, CEP135, ST3GAL4, RNASEL, PFN2, ATG4D, TNFRSF14, SERTAD1, ARL15,
HBS1L, RNF145, MIR138-1, DNAJB12, TAF8, OR5AS1, STK11, NDRG4

Study: PMID:20508144
